Organism: Rattus norvegicus
Source: Rat Genome Database disease ontology annotations
Further genes annotated only to more specific terms: 11014
Evidence codes: ISO sequence orthology

Genes annotated directly (5):
- Sgk1 (serum/glucocorticoid regulated kinase 1): ISO PMID:11994539
- Cdkn1a (cyclin-dependent kinase inhibitor 1A): disease progression, ISO PMID:16012716
- Tp53 (tumor protein p53): disease progression, ISO PMID:16012716
- Xpc (XPC complex subunit, DNA damage recognition and repair factor): disease progression, ISO PMID:21751198
- Lhcgr (luteinizing hormone/choriogonadotropin receptor): ISO PMID:11994539

Disease: serous cystadenocarcinoma
A cystadenocarcinoma that derives from epithelial cells originating in glandular tissue forming serous lesions.
Identifier: DOID:3114
Synonyms: serous adenocarcinoma; serous carcinoma; serous cystadenocarcinomas; serous papillary cystadenocarcinoma ovary
Parent terms: is a cystadenocarcinoma
Child terms with annotated genes: ovary serous adenocarcinoma (11017); endometrial serous adenocarcinoma (2)
